BL2842 (MED12)
Homo sapiens, Harmonizome dataset NURSA Protein Complexes

Set type: protein complex
Association: protein-protein complex associations by identification of protein in complex recovered using IP-MS
Measurement: protein complex by immuno-precipitation followed by mass spectrometry

Genes (111):
ACTB BBX C4B CCDC6 CCNC CCT3 CCT5 CDK19 CLASP1 CLUH CNOT1 COPZ1 CROCC CSTF3 DCD DDIT4 DDX17 DDX21 DDX39A DDX3X DDX3Y DDX5 DDX52 DKC1 DLAT
DSP DVL1 DVL3 EEF1A2 GTF2I GTF3C1 HAUS8 HLTF HNRNPK HNRNPM HNRNPU HSP90AA1 HSP90AB1 HSPA1B HSPA1L HSPA5 HSPA6 HSPA8 HSPB1 KIF23 LMNA LOC100130503 MATR3 MDC1 MED1
MED12 MED13 MED13L MED14 MED15 MED16 MED17 MED20 MED23 MED24 MED27 MED28 MED30 MED4 MED8 MKI67 MYO9A NAT10 NHP2 NOLC1 NOP56 NOP58 NUMA1 PARP1 PCBP1
POLR1A POLR1B POLR1C POLR1E POLR1G POLR2E PTBP1 RACGAP1 RANGAP1 RBBP4 RBM15 RFC1 RFC3 RFC5 RIF1 RPRD2 RUVBL1 RUVBL2 SCAF8 SFPQ SLC4A7 SMARCA1 SMARCA4 SSRP1 TCOF1
TJP1 TOP1 TOP1MT TOP2A TOP2B TUBA1B TUBA3E TUBB TUBB3 TUBB4B UBTF
